Organism: Homo sapiens
Source: ChEA3 tissue library, retina
Content: genes co-expressed with the factor in samples of this tissue

Co-expressed genes (300):
UBQLN1, ATF3, EIF5, FGF21, IFRD1, YBX2, CCDC117, PIK3C2A, RNF149, HECA, ERO1B, OCRL, ETF1, XPO7, PTP4A2, SRXN1, TRPS1, ANKRD40, OSBP, IL5, SEL1L, NAA30, KIF5B, ASNS, PSMD11,
UFM1, MAP3K9, EPRS1, KRTAP5-1, USP7, LARP1, ARHGEF2, APPBP2, CSNK2A1, DCAF10, AC079781.5, CNOT6LP1, PSG2, UBE2D3, STAU1, RIMOC1, NET1, COG5, CHAC1, SEMA4D, GNA13, CEBPA, BARX1, NOP9, RALA,
RBP7, MIEF1, ZNF280B, DNAJA2, RAB14, YTHDF2, DUX4L18, CCSER2, LIG4, PDXDC1, ADM, KRTAP5-2, PIK3CB, HSPH1, ZBTB21, YTHDF3, LARS1, ARFGEF3, MAJIN, NRDC, RP11-244K5.6, ZBTB2, SESN2, CERT1, RP11-400G3.5,
TNRC6A, RAB5B, PLAGL2, STX12, CTH, SMAP1, UBE2Q1, DOLPP1, GFPT1, MAPK6, ISCU, MAFA, CSDE1, DERL3, KLHDC7B, RUBCN, NFATC2, BCAS2, MSX1, ZCCHC14, RHOXF1P1, USP12, HSPA9, CUL5, TPST1,
CYP51A1, DUX4L16, CNEP1R1, GARS1, YPEL5, DUX4L19, ZDHHC3, DLEC1P1, METTL4, TMBIM6, EIF1, ACBD3, CUL3, CD2AP, STX16, MAP3K2, SLC7A1, DRD5P1, RYBP, ZNF213, DENND5A, MRGPRX2, SLC31A1, SERTAD2, CREBBP,
IARS1, LL22NC03-80A10.6, ARIH2, KPNA4, DNAJA1, SLTM, OTUD1, PROSER1, EIF1B, OVOL2, CD55, RP11-216F5.1, RNF114, TPM3, MB21D2, RP3-336K20__B.2, LMO4, GOLGA4, RBM18, RXFP3, ALS2, HSP90AA1, IGF2BP2, TBXT, GRPEL2,
ZFP91, ARF1, WBP4, CNBP, RNF10, SP5, RP11-11A9.2, FYTTD1, CLTC, SVIP, SDE2, RP11-717A5.1, BRD4, RNMT, ADM2, YIPF6, TAF3, DENR, LITAF, SARS1, MAP3K10, RHEB, CCNI, CSNK1A1, FBXO33,
CANX, PPP2R2A, RNF145, TMEM131, HCN4, CRY1, UBE2O, SLC67A2, C19orf38, KCNK13, PICALM, SPTY2D1, ARK2N, PGAM5P1, BICD2, C6orf62, ROCK1, OSBPL8, TRAPPC10, EP300, ATP11B, VHLL, ESCO1, DUX4L17, FCHSD2,
ERICH2, DAZAP1, MED1, ST13, NARS1, MCAM, IGHV2OR16-5, AC236040.1, RP11-377K22.2, PRKAB2, MFHAS1, ILRUN, ESF1, PCDH1, RPS6KB1, ATXN1L, UBE3C, RFK, RP11-737G21.1, MKX, RP11-492O8.1, PTBP3, CUL4A, SEC23B, FAM220A,
GCH1, RPF2, BEND3, BEX4, RAPGEF1, EEF1A1P40, PPIL1, SBNO1, EIF4EP4, SHTN1, USP14, OOSP1, C4orf33, PGBP, BRSK1, CCDC47, RP11-1292F20.1, PSME4, CNOT1, KCTD6, ERC1, ARMCX3, SCML2, BPGM, TCEA1,
MMGT1, SERP1, AKAP17A, MED13, CCDC93, RP11-678G14.6, SIRPA, MTCO2P4, NUP58, CCDC59, ZNF778, TBC1D15, TTLL8, DDIT3, CCNK, API5, RP11-1281K21.9, EFL1, RP11-153F5.3, LTA, POLR3F, GFOD1, OSGIN2, SIX2, FGFR1OP2,
OPA1, RB1, ERCC4, PHOSPHO1, GRID2IP, CTD-2207L17.1, WAC, RALGAPB, ACAP2, FBXW11, GTPBP2, G3BP2, C1QL4, TRBV22OR9-2, MORC3, TRIP12, ABHD3, UBE4A, FKBP4, ACLY, RRAGC, MRAS, UBE2J1, AC087651.2, SET

Transcription factor: CEBPG (CCAAT enhancer binding protein gamma)
